# BIOCARTA_MITOCHONDRIA_PATHWAY

Organism: Homo sapiens
Source: MSigDB 2026.2.Hs, BioCarta pathways

Role of Mitochondria in Apoptotic Signaling. Mitochondria participate in apoptotic signaling pathways through the release of mitochondrial proteins into the cytoplasm. Cytochrome c, a key protein in electron transport, is released from mitochondria in response to apoptotic signals, and activates Apaf-1, a protease released from mitochondria. Activated Apaf-1 activates caspase-9 and the rest of the caspase pathway. Smac/DIABLO is released from mitochondria and inhibits IAP proteins that normally interact with caspase-9 to inhibit apoptosis. Apoptosis regulation by Bcl-2 family proteins occurs as family members form complexes that enter the mitochondrial membrane, regulating the release of cytochrome c and other proteins. TNF family receptor that cause apoptosis directly activate the caspase cascade, but can also activate Bid, a Bcl-2 family member, which activates mitochondria-mediated apoptosis. Bax, another Bcl-2 family member, is activated by this pathway to localize to the mitochondrial membrane and increase its permeability, releasing cytochre c and other mitochondrial proteins. Bcl-2 and Bcl-xL prevent pore formation, blocking apoptosis. AIF (Apoptosis inducing factor) is another mitochondrial factor that is released into the cytoplasm to induce apoptosis. AIF-induced apoptosis is important during development but is not caspase dependent.

Members (19):
AIFM1 APAF1 BAK1 BAX BCL2 BID BIK BIRC2 BIRC3 CASP3 CASP6 CASP7 CASP8 CASP9 DFFA DFFB DIABLO ENDOG XIAP
